Relations of Homo sapiens TBX10 in MSigDB transcription factor motif sets, through Pathway Commons

TBX10 has its expression controlled by MYOG; TCF3.